abnormal foot pigmentation
Mus musculus (genes given as human orthologs), Harmonizome dataset MPO Gene-Phenotype Associations

anomaly in the coloration of the foot due to changes in the amount, shape, or distribution of cells producing pigment (Mammalian Phenotype Ontology, MP_0009379)

Link: http://www.informatics.jax.org/searches/Phat.cgi?id=MP:0009379
Set type: phenotype
Association: gene-phenotype associations from phenotyping studies of knockout mice
Measurement: association by various assays depending on phenotype

Genes (21):
- AP3B1 (adaptor related protein complex 3 subunit beta 1)
- CBL (Cbl proto-oncogene)
- EDNRB (endothelin receptor type B)
- EGFR (epidermal growth factor receptor)
- GNA11 (G protein subunit alpha 11)
- GNAQ (G protein subunit alpha q)
- HPS5 (HPS5 biogenesis of lysosomal organelles complex 2 subunit 2)
- KIT (KIT proto-oncogene, receptor tyrosine kinase)
- KITLG (KIT ligand)
- KRT2 (keratin 2)
- LYST (lysosomal trafficking regulator)
- MCOLN3 (mucolipin TRP cation channel 3)
- MDM2 (MDM2 proto-oncogene)
- MDM4 (MDM4 regulator of p53)
- MITF (melanocyte inducing transcription factor)
- MYO5A (myosin VA)
- RPL27A (ribosomal protein L27a)
- RPS19 (ribosomal protein S19)
- RPS20 (ribosomal protein S20)
- SOX10 (SRY-box transcription factor 10)
- TP53 (tumor protein p53)
